TG(18:2(9Z,12Z)/16:0/22:6(4Z,7Z,10Z,13Z,16Z,19Z))[iso6]
Homo sapiens, Harmonizome dataset HMDB Metabolites of Enzymes

Link: http://www.hmdb.ca/metabolites/HMDB10476
Set type: metabolite
Association: protein-metabolite associations by manual literature curation
Measurement: association by literature curation

Genes (26):
- PNLIP (pancreatic lipase)
- PNPLA3 (patatin like domain 3, 1-acylglycerol-3-phosphate O-acyltransferase)
- PLB1 (phospholipase B1)
- CEL (carboxyl ester lipase)
- PLIN4 (perilipin 4)
- P4HB (prolyl 4-hydroxylase subunit beta)
- DGAT1 (diacylglycerol O-acyltransferase 1)
- LIPF (lipase F, gastric type)
- MGLL (monoglyceride lipase)
- APOC2 (apolipoprotein C2)
- PNLIPRP3 (pancreatic lipase related protein 3)
- MOGAT1 (monoacylglycerol O-acyltransferase 1)
- DGAT2 (diacylglycerol O-acyltransferase 2)
- PNLIPRP2 (pancreatic lipase related protein 2 (gene/pseudogene))
- LIPC (lipase C, hepatic type)
- PNLIPRP1 (pancreatic lipase related protein 1)
- MOGAT3 (monoacylglycerol O-acyltransferase 3)
- GPAT3 (glycerol-3-phosphate acyltransferase 3)
- LPL (lipoprotein lipase)
- PNPLA2 (patatin like domain 2, triacylglycerol lipase)
- LIPG (lipase G, endothelial type)
- MTTP (microsomal triglyceride transfer protein)
- CES1 (carboxylesterase 1)
- PNPLA4 (patatin like domain 4, phospholipase and triacylglycerol lipase)
- LIPE (lipase E, hormone sensitive type)
- MOGAT2 (monoacylglycerol O-acyltransferase 2)
